Organism: Homo sapiens
Source: Gene Ontology annotations
Aspect: biological process
Evidence codes: IEA electronic annotation

Genes annotated directly (1):
- CYBA (cytochrome b-245 alpha chain): involved in, IEA

GO term: negative regulation of glomerular filtration by angiotensin
The process in which angiotensin directly decreases the rate of glomerular filtration in the kidney. Glomerular filtration is the process whereby blood is filtered by the glomerulus into the renal tubule.
Identifier: GO:0003106
Parent terms: is a negative regulation of renal output by angiotensin; part of negative regulation of glomerular filtration
